# proteasomal protein catabolic process

Organism: Aspergillus nidulans FGSC A4
Source: Gene Ontology annotations
Aspect: biological process
Evidence codes: IBA biological aspect of ancestor; IEA electronic annotation

The chemical reactions and pathways resulting in the breakdown of a protein or peptide by hydrolysis of its peptide bonds that is mediated by the proteasome.

Genes annotated directly (1):
- ANIA_06250 (arginyltransferase): involved in, IBA

Genes annotated directly: involved in, IEA (4):
ANIA_05451, hrdA, ANIA_08844, pre1

Further genes annotated to more specific terms (135):
- ANIA_05495 (putative ubiquitin conjugating enzyme (UbcK))
- ANIA_02636 (F-box protein)
- ANIA_05185 (RING-type E3 ubiquitin transferase MAG2)
- ANIA_00911 (anaphase promoting complex subunit DOC1)
- sec13 (GTPase-activating protein SEC13)
- ANIA_00436 (ubiquitin-protein ligase RMD5)
- ANIA_04237 (uncharacterized protein)
- ANIA_00819 (putative BAP31 domain protein)
- ANIA_00226 (putative ubiquitin conjugating enzyme (UbcC))
- culA (cullin CDC53)
- hulA
- ANIA_01282 (putative Hsc70 cochaperone (SGT))
- ANIA_02213 (proteasome regulatory particle base subunit RPT2)
- ANIA_07721 (translocon subunit SEC61)
- ANIA_00927 (putative 26S proteasome-associated ubiquitin C-terminal hydrolase)
- yos9
- clxA (calnexin)
- rpnL (proteasome regulatory particle lid subunit RPN12)
- bipA (Hsp70 family chaperone bipA)
- prs3 (proteasome core particle subunit beta 6 inpE)
- ANIA_05721 (transcriptional repressor TCF25 family protein)
- pre6 (proteasome core particle subunit alpha 4)
- ANIA_01746 (protein hulC)
- ANIA_02413 (ubiquitin-conjugating enzyme E2)
- ANIA_04735 (putative anaphase-promoting complex subunit Apc5)
- ANIA_00770 (clathrin-mediated endocytosis regulator UBX3)
- ANIA_05209 (F-box protein)
- ANIA_04236 (proteasome regulatory particle base subunit RPT5)
- ANIA_01909 (uncharacterized protein)
- uvsJ
- ANIA_10556 (ubiquitin-ubiquitin ligase UFD2)
- ANIA_07704 (WD repeat PLAP family protein)
- ANIA_02965 (protein cdhA)
- pre8 (proteasome core particle subunit alpha 2)
- ANIA_01982 (WD40 repeat domain-containing protein)
- ANIA_03493 (proteasome core particle subunit beta-6-like protein)
- ANIA_04800 (WD40 repeat domain-containing protein)
- ANIA_02212 (E2 ubiquitin-conjugating protein UBC1)
- ANIA_03939 (cullin culC)
- ANIA_05607 (proteasome activator BLM10)
- ANIA_00551 (glycoside hydrolase family 47 protein)
- rpn8 (proteasome regulatory particle lid subunit RPN8)
- ANIA_00329 (polyubiquitin-binding protein UFD1)
- pre9 (proteasome core particle subunit alpha 3)
- ANIA_01700 (proteasome regulatory particle base subunit RPN2)
- ANIA_10877 (putative ubiquitin fusion degradation protein (Ufd1))
- ANIA_07579 (proteasome regulatory particle base subunit RPN10)
- ANIA_06136 (E3 ubiquitin-protein ligase SSM4)
- ANIA_00810 (ubiquitin ligase complex subunit HRD3)
- pre4 (proteasome core particle subunit beta 7)
- ANIA_10769 (putative DUF814 domain protein)
- ANIA_02304 (putative UV excision repair protein (RadW))
- ANIA_06854 (Apc13 domain protein)
- ANIA_05133 (uncharacterized protein)
- mns1B
- ANIA_06086 (SCF ubiquitin ligase complex subunit HRT3)
- ANIA_04754 (UBX domain protein)
- ANIA_02148 (uncharacterized protein)
- ANIA_05906 (putative U-box domain protein)
- skpA (SCF ubiquitin ligase subunit skpA)
- ANIA_05774 (ECM29 family proteasome component)
- ANIA_08051 (F-box domain protein)
- ANIA_08013 (anaphase promoting complex subunit CDC23)
- ANIA_03923 (putative ubiquitin-protein ligase E3 component (UBR1))
- ANIA_05675 (DNA-protein crosslink repair co-factor UBX5)
- ANIA_04492 (proteasome regulatory particle lid subunit RPN11)
- ANIA_08017 (uncharacterized protein)
- ANIA_07047 (protein-degrading AAA family ATPase MSP1)
- ANIA_01179 (uncharacterized protein)
- rpt3 (proteasome regulatory particle base subunit rpt3)
- pre2 (proteasome core particle subunit beta 5)
- ANIA_01995 (uncharacterized protein)
- ANIA_10722 (ubiquitin-specific protease UBP2)
- ANIA_10020 (proteasome regulatory particle base subunit RPN1)
- fyv10
- ANIA_08002 (anaphase promoting complex subunit CDC16)
- ANIA_11163 (uncharacterized protein)
- ANIA_10673 (putative nuclear serine protease HtrA2/Nma111)
- ANIA_05793 (proteasome core particle subunit alpha 7)
- ANIA_10241 (DSC3 family protein)
- sconB
- ANIA_09113 (Leucine Rich Repeat domain protein)
- rpt4 (proteasome regulatory particle base subunit RPT4)
- ANIA_10206 (CDC26 family anaphase-promoting complex subunit)
- ANIA_02731 (type I HSP40 co-chaperone YDJ1)
- cpcB (guanine nucleotide-binding protein subunit beta)
- ANIA_10008 (cullin family protein)
- ANIA_03111 (CDC26 family anaphase-promoting complex subunit)
- ANIA_00814 (protein cdc20)
- ANIA_00596 (protein ddbA)
- pre3 (proteasome core particle subunit beta 1)
- ANIA_08909 (F-box protein)
- ANIA_03733 (protein mns1A)
- ANIA_10519 (proteasome regulatory particle lid subunit RPN6)
- ANIA_11102 (ubiquitin-specific protease UBP6)
- ANIA_05748 (glycoside hydrolase family 47 protein)
- grrA
- ANIA_07501 (uncharacterized protein)
- ANIA_04535 (F-box domain protein)
- ANIA_10394 (anaphase promoting complex subunit 11)
- ANIA_09437 (ubiquitin-protein ligase RKR1)
- ANIA_06988 (proteasome regulatory particle base subunit RPT6)
- ANIA_03566 (mannosyl-oligosaccharide 1,2-alpha-mannosidase mns1C)
- cdc48 (AAA family ATPase CDC48)
- ANIA_08258 (E2 ubiquitin-conjugating protein UBC7)
- bimA
- rpt1 (proteasome regulatory particle base subunit RPT1)
- ANIA_05157 (armadillo repeat protein)
- fes1 (Hsp70 nucleotide exchange factor fes1)
- dscA (ubiquitin-protein ligase dscA)
- ANIA_01922 (proteasome regulatory particle lid subunit RPN7)
- ANIA_02045 (glycoside hydrolase family 47 protein)
- ANIA_05235 (WD repeat protein)
- ANIA_01143 (E3 ubiquitin-protein ligase)
- ANIA_11164 (putative Ran-binding protein (RanBP10))
- ANIA_00557 (F-box and WD domain protein)
- pre5 (proteasome core particle subunit alpha 6)
- ANIA_02861 (F-box/WD repeat-containing protein)
- ANIA_00905 (putative anaphase-promoting complex component Cut20/Apc4)
- pup1 (proteasome core particle subunit beta 2)
- ANIA_02961 (HECT-type E3 ubiquitin transferase)
- ANIA_10874 (ubiquitin-conjugating enzyme E2)
- ANIA_03449 (ubiquitin-specific protease OTU1)
- bimE
- npl4 (nuclear protein localization protein 4)
- pup2 (proteasome core particle subunit alpha 5)
- ANIA_02162 (E3 ubiquitin-protein ligase RNF216)
- pup3 (proteasome core particle subunit beta 3)
- png1 (peptide-N4-(N-acetyl-beta-glucosaminyl)asparagine amidase)
- ANIA_05351 (putative ubiquitin conjugating enzyme)
- ubx1
- ANIA_02238 (putative DnaJ domain protein Psi)
- sts1
- prs2 (proteasome core particle subunit alpha 1)
- ANIA_07338 (ubiquitin-conjugating enzyme E2)

Identifier: GO:0010498
Synonyms: proteasome-mediated protein catabolic process; proteasome-mediated protein catabolism
Parent terms: is a protein catabolic process
Child terms with annotated genes: proteasomal ubiquitin-independent protein catabolic process (14); ERAD pathway (34); proteasome-mediated ubiquitin-dependent protein catabolic process (110); EGAD pathway (1)
